# L1 arrest

Organism: Caenorhabditis elegans
Source: WormBase phenotype annotations

The developmental program of the animals does not continue past the first larval stage (L1).

Genes whose perturbation gives this phenotype (119):
- sec-5 (Exocyst complex component 2): (allele) WB:WBVar00250436
- skr-7 (Skp1-related protein): (RNAi) WBPaper00005129
- eps-8 (SAM domain-containing protein;SH3 domain-containing protein): (RNAi) WBPaper00032244
- let-79: (allele) WBPaper00000427
- elt-2 (Transcription factor elt-2): (RNAi) WBPaper00031042; (RNAi) WBPaper00031227; (RNAi) WBPaper00024976
- let-552: (allele) WB:WBVar00144870
- ama-1 (DNA-directed RNA polymerase II subunit RPB1): (allele) WBPaper00001073; (allele) WB:WBVar00088630; (allele) WB:WBVar00600725; 3 more
- let-502 (Rho-associated protein kinase let-502): (allele) WBPaper00004448
- acn-1 (Inactive angiotensin-converting enzyme-related protein): (RNAi) WBPaper00026635; (RNAi) WBPaper00024976
- lag-2 (Protein lag-2): (allele) WB:WBVar00241099; (allele) WB:WBVar00241110
- mlt-11 (Papilin): (RNAi) WBPaper00026635
- prx-13 (Peroxisomal membrane protein PEX13): (RNAi) WBPaper00005877
- lat-1 (Latrophilin-like protein 1): (allele) WBPaper00035406
- C08F8.10 (ncRNA): (allele) WBPaper00039839
- tbx-2 (T-box protein 2): (allele) WBPaper00031910; (allele) WB:WBVar00249334; (RNAi) WBPaper00027631
- fzr-1 (Fizzy-related protein homolog): (RNAi) WBPaper00005137
- gpb-1 (Guanine nucleotide-binding protein subunit beta-1;WD_REPEATS_REGION domain-containing protein): (allele) WB:WBVar00239155; (allele) WB:WBVar00239187
- let-81: (allele) WBPaper00000427
- rfp-1 (E3 ubiquitin-protein ligase bre-1): (RNAi) WBPaper00006398
- unc-70 (Spectrin beta chain): (allele) WB:WBVar01473889
- hsf-1 (Heat shock transcription factor hsf-1): (allele) WBPaper00049705
- kgb-1 (GLH-binding kinase 1): (allele) WBPaper00049705
- lin-54 (CRC domain-containing protein;Protein lin-54): (RNAi) WBPaper00029005
- vha-6 (V-type proton ATPase 116 kDa subunit a 3): (RNAi) WBPaper00004842
- let-80: (allele) WBPaper00000427
- alh-8 (putative methylmalonate-semialdehyde/malonate-semialdehyde dehydrogenase): (allele) WBPaper00049812
- prx-19 (Putative peroxisomal biogenesis factor 19): (RNAi) WBPaper00005877
- let-88: (allele) WBPaper00000427
- rps-8 (Small ribosomal subunit protein eS8): (RNAi) WBPaper00026635
- emb-4 (AAA_12 domain-containing protein;DNA2/NAM7 helicase-like C-terminal domain-containing protein;Intron-binding protein aquarius): (allele) WBPaper00034727
- eat-4 (Major facilitator superfamily (MFS) profile domain-containing protein;putative vesicular glutamate transporter eat-4): (allele) WBPaper00001709
- sep-1 (Separin homolog sep-1): (RNAi) WBPaper00026635
- pdi-6 (Protein disulfide-isomerase A6 homolog): (RNAi) WBPaper00030802
- let-767 (Very-long-chain 3-oxooacyl-coA reductase let-767): (RNAi) WBPaper00031125
- K11D9.5 (ncRNA): (RNAi) WBPaper00004979
- let-86: (allele) WBPaper00000427
- act-5 (Actin): (RNAi) WBPaper00025171
- lin-37 (uncharacterized protein): (RNAi) WBPaper00029005
- skr-10 (Skp1-related protein): (RNAi) WBPaper00005129
- acs-1 (Medium-chain acyl-CoA ligase ACSF2, mitochondrial): (RNAi) WBPaper00040893
- cox-6A (Cytochrome c oxidase subunit 6A, mitochondrial): (RNAi) WBPaper00026635
- sec-15 (Exocyst complex component 6): (allele) WB:WBVar00251312
- capg-1 (Condensin complex subunit capg-1): (allele) WBPaper00059616
- pfas-1 (putative phosphoribosylformylglycinamidine synthase): (RNAi) WBPaper00026635
- nhr-67 (Nuclear hormone receptor family member nhr-67): (allele) WBPaper00039839
- lin-9 (Protein lin-9): (RNAi) WBPaper00029005
- syx-5 (Putative syntaxin-5): (allele) WBPaper00048849
- mig-6 (Papilin): (RNAi) WBPaper00033006
- let-418 (Protein let-418): (RNAi) WBPaper00004491; (RNAi) WBPaper00005605
- pmk-1 (Mitogen-activated protein kinase pmk-1): (allele) WBPaper00049705
- pes-1 (Forkhead box protein pes-1): (RNAi) WBPaper00004461
- hphd-1 (Hydroxyacid-oxoacid transhydrogenase, mitochondrial): (allele) WBPaper00049812
- lpin-1 (LNS2/PITP domain-containing protein): (allele) WBPaper00033438
- chp-1 (Cysteine and histidine-rich domain-containing protein 1): (RNAi) WBPaper00003759
- prx-12 (Peroxisome assembly protein 12): (RNAi) WBPaper00005877
- lag-1 (Suppressor of hairless protein homolog): (allele) WB:WBVar00241097
- anr-42 (ncRNA): (RNAi) WBPaper00026635
- rpl-19 (Large ribosomal subunit protein eL19): (RNAi) WBPaper00026635
- eif-2beta (Eukaryotic translation initiation factor 2 subunit 2): (allele) WBPaper00035977
- prx-5 (TPR_REGION domain-containing protein): (RNAi) WBPaper00005877
- unc-37 (Transcription factor unc-37): (allele) WBPaper00000427
- rpl-22 (Large ribosomal subunit protein eL22): (RNAi) WBPaper00026635
- egl-15 (Myoblast growth factor receptor egl-15;receptor protein-tyrosine kinase): (allele) WB:WBVar00090173; (allele) WB:WBVar00090175; (allele) WB:WBVar00317403
- egg-6 (Leucine-rich repeat-containing protein egg-6): (allele) WB:WBVar00600737
- asna-1 (ATPase asna-1): (RNAi) WBPaper00029101
- skr-9 (Skp1-related protein): (RNAi) WBPaper00005129
- let-85: (allele) WBPaper00000427
- let-87: (allele) WBPaper00000427
- let-83: (allele) WBPaper00000427
- ain-2 (ALG-1): (allele) WBPaper00051311
- F26D10.24 (ncRNA): (RNAi) WBPaper00026635
- xbp-1 (X-box-binding protein 1): (allele) WBPaper00049705
- inx-6 (Innexin-6): (allele) WBPaper00005996
- ubc-9 (SUMO-conjugating enzyme UBC9): (RNAi) WBPaper00027631
- homt-1 (Alpha N-terminal protein methyltransferase 1): (RNAi) WBPaper00004615
- hsp-4 (Endoplasmic reticulum chaperone BiP homolog;Heat shock 70 kDa protein D): (allele) WBPaper00049705
- vav-1 (Protein vav;Protein vav-1): (allele) WBPaper00026850
- ubc-1 (Ubiquitin-conjugating enzyme E2 1): (RNAi) WBPaper00006398
- pha-2 (Homeobox protein HEX homolog pha-2): (allele) WBPaper00001709
- mep-1 (MOG interacting and ectopic P-granules protein 1): (RNAi) WBPaper00005605
- hsp-1 (Heat shock protein hsp-1): (RNAi) WBPaper00026635
- hmgr-1 (3-hydroxy-3-methylglutaryl coenzyme A reductase): (allele) WBPaper00040868
- dpl-1 (Transcription factor dpl-1): (RNAi) WBPaper00029005
- emb-11: (allele) WB:WBVar00145353
- skr-8 (Skp1-related protein): (RNAi) WBPaper00005129
- apm-1 (MHD domain-containing protein): (RNAi) WBPaper00004278
- chaf-2 (CAF1B/HIR1 beta-propeller domain-containing protein): (RNAi) WBPaper00026635
- cup-5 (Polycystin cation channel PKD1/PKD2 domain-containing protein): (allele) WBPaper00005190
- rpsa-1 (Small ribosomal subunit protein uS2): (RNAi) WBPaper00026635
- dyn-1 (Dynamin): (allele) WB:WBVar00249878
- elo-5 (Long chain fatty acid elongase 5): (allele) WBPaper00032077; (RNAi) WBPaper00046678; (RNAi) WBPaper00024532
- pxl-1 (Paxillin homolog 1): (allele) WBPaper00038481; (RNAi) WBPaper00038481
- egl-18 (Putative transcription factor egl-18): (RNAi) WBPaper00004833
- mdt-15 (Mediator of RNA polymerase II transcription subunit 15): (RNAi) WBPaper00027365; (RNAi) WBPaper00042082
- ascc-1 (K Homology domain-containing protein): (RNAi) WBPaper00031153
- dpy-28 (Condensin complex subunit 1): (allele) WBPaper00059616
- ire-1 (Serine/threonine-protein kinase;non-specific serine/threonine protein kinase): (allele) WBPaper00049705
- fkh-2 (Forkhead box protein fkh-2): (RNAi) WBPaper00004461
- wts-1 (Serine/threonine-protein kinase WARTS homolog): (RNAi) WBPaper00005453
- pop-1 (Protein pop-1): (allele) WBPaper00005116
- ceh-51 (Homeobox protein ceh-51): (allele) WBPaper00034727
- sca-1 (Calcium-transporting ATPase): (RNAi) WBPaper00004979
- sptl-1 (Serine palmitoyltransferase 1): (RNAi) WBPaper00031153
- bli-4 (Endoprotease bli-4): (allele) WBPaper00001439
- let-89: (allele) WBPaper00000427
- vgln-1 (K Homology domain-containing protein): (RNAi) WBPaper00051311
- prx-6 (Peroxisomal ATPase PEX1): (RNAi) WBPaper00005877
- let-23 (Receptor tyrosine-protein kinase let-23;receptor protein-tyrosine kinase): (allele) WBPaper00032309
- Y71G12B.30 (Serine/threonine-protein phosphatase): (RNAi) WBPaper00026635
- let-82: (allele) WBPaper00000427
- mup-1: (allele) WB:WBVar00144836
- 21ur-15013 (ncRNA): (allele) WBPaper00026850
- let-90: (allele) WBPaper00000427
- chn-1 (E3 ubiquitin-protein ligase CHIP): (allele) WBPaper00006537
- eif-1 (SUI1 domain-containing protein): (RNAi) WBPaper00037125
- T09B4.2 (Torsin-1B): (allele) WBPaper00006537
- pha-1 (F-box domain-containing protein;FTH domain-containing protein): (allele) WB:WBVar00144706
- pun-1: (allele) WB:WBVar00054647
- glp-1 (glp-1/Notch intracellular domain): (allele) WBPaper00001007

Further genes annotated to more specific terms (11):
C09G4.4, isw-1, lin-35, lin-52, mes-2, mes-3, mes-4, mes-6, mrg-1, sumv-2, unc-62

Identifier: WBPhenotype:0000081
Parent terms: is a early larval arrest; is a L1 larval development variant
Child terms with annotated genes: no back end (1); high temperature induced L1 arrest (10)
